Gene class: Waardenburg syndrome
Species: Homo sapiens
Database: Human Protein Atlas

Genes (8):
- EDN3 (endothelin 3)
- KITLG (KIT ligand)
- PAX3 (paired box 3)
- MITF (melanocyte inducing transcription factor)
- TYR (tyrosinase)
- EDNRB (endothelin receptor type B)
- SOX10 (SRY-box transcription factor 10)
- SNAI2 (snail family transcriptional repressor 2)
